Organism: Homo sapiens
Source: Harmonizome dataset GO Biological Process Annotations 2025
Set type: biological process
Association: gene-biological process associations from curated gene annotations
Measurement: association by literature curation

Genes (10):
CDKN2A HEATR1 NOL8 PINX1 RAN RPF2 RRP7A RRS1 UTP25 WRN

Gene set: protein localization to nucleolus
A process in which a protein is transported to, or maintained in, a location within a nucleolus. (Gene Ontology, GO_1902570)
Link: http://amigo.geneontology.org/amigo/term/GO:1902570
